Organism: Homo sapiens
Source: Harmonizome dataset GO Cellular Component Annotations 2015
Set type: cellular component

Genes (9):
- EIF2AK4 (eukaryotic translation initiation factor 2 alpha kinase 4)
- METAP1 (methionyl aminopeptidase 1)
- MRPL4 (mitochondrial ribosomal protein L4)
- RPL13 (ribosomal protein L13)
- NAA11 (N-alpha-acetyltransferase 11, NatA catalytic subunit)
- APOD (apolipoprotein D)
- REPIN1 (replication initiator 1)
- NAA10 (N-alpha-acetyltransferase 10, NatA catalytic subunit)
- NUFIP1 (nuclear FMR1 interacting protein 1)

Gene set: cytosolic ribosome
A ribosome located in the cytosol. (Gene Ontology, GO_0022626)
Link: http://amigo.geneontology.org/amigo/term/GO:0022626
